Organism: Homo sapiens
Source: ChEA3 tissue library, adipose
Content: genes co-expressed with the factor in samples of this tissue

Co-expressed genes (300):
PSMB4, LMAN2L, TRAPPC3, MRPL16, NPRL2, MTFR1L, MRPL24, TMEM42, POLR2G, RNF5, ZFYVE19, ARMCX6, MRPS18B, YIPF1, PSMD4, ATP5MC2, ELP5, GMPR2, EIF3K, MTERF3, BRF2, LTAP1, MRPL40, CHCHD4, MRPL10,
PIP4P1, SNU13, IDH3B, PSMB1, ATP6V0E1, POLR2C, UQCC6, PRKAG1, ECI2, BRK1, SEPHS1, FAM32A, PRDX6, COMMD3, MRPL9, NIF3L1, VPS72, NDUFS5, TUSC2, MKS1, TOMM6, TMEM242, NR2C2AP, MRPL18, MRPL45,
TMEM230, MRPS21, NUDT5, COPZ1, CD2BP2, ATP5PO, ATP5F1C, PPP1R7, MLX, URM1, HAX1, HARS2, EIF2D, DAP3, VDAC3, PARK7, FLAD1, ERAL1, MRPL11, NAXD, NDUFB9, COA5, SPR, KARS1, MTRES1,
RTRAF, TTC1, NEDD8, SOD1, VIPAS39, PSMD13, ARV1, SNRNP25, PPIH, KRT10-AS1, SNAPIN, NDUFS3, PSMB6, COX6B1, LSM2, C19orf53, COX4I1, WDR83OS, QARS, POP5, ATRAID, RNF181, UBXN1, RBM4, GNPAT,
MRPL27, RPL27, AUP1, ATP5MG, GSTA4, DHPS, BABAM1, C6orf136, PDZD11, GPKOW, PPP1R11, CSNK2B, PEX12, FAM50A, METAP1D, C18ORF21, MRPS25, NAXE, LIN37, PYGO2, COPRS, APOM, NDUFA12, EDF1, POP4,
NIT1, ELP6, CUEDC2, RPL6, PIN4, DCTN3, RPL35A, EIF3I, CYB5R1, IFTAP, AAR2, TRMT112, OXA1L, SAP18, HDDC3, NUDT2, NDUFB4, PYM1, PSMG2, CETN2, NDUFA1, NDUFA8, ATPAF1, HINT2, MCRS1,
PSMA1, FUNDC2, RER1, DAD1, CCDC51, COG4, AAAS, ATP5MF, PEF1, THOC7, KPTN, HINT1, SFXN4, COQ3, PDCD2, RP9, HMGN3, NGDN, KLHDC3, HMGCL, RP11-111K18.1, NUDT17, PSMB7, DNAJC8, MRPL51,
BOD1, SF3B6, C2orf76, TOMM22, TRAPPC2B, HIKESHI, APEX1, SUPT7L, ATP5MC1, ABHD14B, CZIB, TRAPPC4, MAD2L1BP, RAE1, NELFE, HSD17B10, ESD, SVBP, PFDN1, COMMD9, FKBPL, TBCA, MRPS14, ZNF32, PSMB5,
TIMM21, METTL13, SARNP, PET100, SRP14, DYNLRB1, UQCRC2, SDHD, MRPL20, TXN2, COPZ2, SNRPC, PIR, LAMTOR1, YAE1, RBMX2, EXOSC1, COXFA4, IFI27L1, BCAP31, ABITRAM, CACYBP, SIRT4, MRFAP1L1, ANAPC13,
RPS17, UQCRB, HENMT1, PFDN5, SLC41A3, IGBP1, FUNDC1, TIMM10, MRPS18A, WDR45, TRAPPC2L, CIAO2B, SMUG1, RPL36AL, VPS45, PEBP1, SNRPD3, BLOC1S1, EIF2B1, MOCS2, BUD13, COPS7A, NME4, RPS24, PHF5A,
PDRG1, EIF2B5, CHMP2A, GSS, KGD4, CD63, RBX1, PDCD6, ISCU, DMAC1, AMZ2, COA3, NUDT15, EIF3L, PPP1R8, NDUFB3, MRPL33, RPL24, MFF, NDUFB11, NDUFB8, CDPF1, TCTA, CFAP298, APTX,
BUD23, RPS15A, GSTK1, RPL29, PSMC3, LYSMD1, BTF3, NDUFA10, ATP5F1E, STX8, SUPT4H1, PIGC, PKMP3, COMMD7, TMEM205, ZDHHC3, ILF2, RPL11, CIAO1, NDUFA6, EID2, HIBADH, DHRS4L2, PARL, MCEE

Transcription factor: ZNF691 (zinc finger protein 691)
